GMS-10
Homo sapiens, Harmonizome dataset COSMIC Cell Line Gene CNV Profiles

disease: glioblastoma (Cell Line Ontology, CLO_0003547)

Set type: cell line
Association: gene-cell line associations by copy number variation of gene across cell lines
Measurement: copy number variation by microarray

Low copy number (3):
NF1, OR52N5, OR52N1
